melanosome organization
Danio rerio, Gene Ontology annotations

A process that is carried out at the cellular level which results in the assembly, arrangement of constituent parts, or disassembly of a melanosome. A melanosome is a tissue-specific, membrane-bounded cytoplasmic organelle within which melanin pigments are synthesized and stored.

Identifier: GO:0032438
Synonyms: melanosome organisation
Parent terms: is a pigment granule organization
Aspect: biological process
Evidence codes: IEA electronic annotation; IGI genetic interaction; IMP mutant phenotype

Genes annotated directly (8):
- pikfyve (phosphoinositide kinase, FYVE finger containing): involved in, IEA
- tyrp1a (tyrosinase-related protein 1a): acts upstream of or within, IGI with ZFIN:ZDB-MRPHLNO-091217-5, ZFIN:ZDB-MRPHLNO-091218-1 PMID:19659755; IGI with ZFIN:ZDB-MRPHLNO-091218-3, ZFIN:ZDB-MRPHLNO-091218-5 PMID:19659755; IMP PMID:24891189
- pmela (premelanosome protein a): acts upstream of or within, IGI with ZFIN:ZDB-MRPHLNO-150618-3, ZFIN:ZDB-MRPHLNO-150618-4 PMID:25690007; IMP PMID:25690007
- hps1 (HPS1 biogenesis of lysosomal organelles complex 3 subunit 1): acts upstream of or within, IMP PMID:40140412
- atp6ap1b (ATPase H+ transporting accessory protein 1b): acts upstream of or within, IMP PMID:18836173
- atp6v0d1 (ATPase H+ transporting V0 subunit d1): acts upstream of or within, IMP PMID:18836173
- tyr (tyrosinase): acts upstream of or within, IMP PMID:25690007
- gpr143 (G protein-coupled receptor 143): acts upstream of or within, IMP PMID:25690007
